Relations of Homo sapiens SLC27A3 in MSigDB transcription factor motif sets, through Pathway Commons

SLC27A3 has its expression controlled by GATA1; MAZ; SP1; SPI1.